Organism: Mus musculus
Source: TargetScan Mouse
Method: predicted from conserved seed matches in 3' UTRs; 8mer sites are usually the strongest, then 7mer-m8 and 7mer-A1

Predicted targets whose best site is 7mer-1a (76):
Abhd17b Acbd3 Aldoart2 Atg2b Bbc3 BC005537 Bcl2 Cachd1 Calcoco1 Ccn2 Cdr2l Chd6 Cmpk1 Col5a3 Comtd1 Cpeb2 Csrnp2 Dcp2 Ddx10 Ddx6 Epb41 Fads6 Fbxo46 Fign Fndc5
Fosl2 Fscn1 Gprasp3 Hspa4l Hspb7 Igf1r Ipo7 Iqcg Itgb1bp1 Kcnb1 Kcnh7 Kcnk10 Kcnq4 Lifr Lrrc3b Marcks Mboat2 Mrtfb Mtpn Ndfip1 Ndufb9 Nek9 Nova1 Ntf5 Numb
Oser1 Pdgfra Pgk1 Ppp2r3a Prorsd1 Prss23 Ptger1 Ptgs2 Pus10 Rnf122 Rnf152 Rsf1 Rtn4rl1 Sox5 Sox6 Svil Taf12 Tmem33 Tnrc6c Trpc5 Trps1 Txlnb Upf2 Usp42 Vps37a
Zc3h15

Predicted targets whose best site is 7mer-m8 (147):
- Mrc2 (mannose receptor, C type 2)
- Ube2d2a (ubiquitin-conjugating enzyme E2D 2A)
- Bmp5 (bone morphogenetic protein 5)
- Prrt2 (proline-rich transmembrane protein 2)
- Zfp395 (zinc finger protein 395)
- Xpo5 (exportin 5)
- Zmym4 (zinc finger, MYM-type 4)
- Sp2 (Sp2 transcription factor)
- Pfn4 (profilin family, member 4)
- Insyn2a (inhibitory synaptic factor 2A)
- Ranbp10 (RAN binding protein 10)
- Cbfb (core binding factor beta)
- Kat7 (K(lysine) acetyltransferase 7)
- Nova2 (NOVA alternative splicing regulator 2)
- Hoxc10 (homeobox C10)
- Rsrc2 (arginine/serine-rich coiled-coil 2)
- Trip12 (thyroid hormone receptor interactor 12)
- Cbx5 (chromobox 5)
- Rbm27 (RNA binding motif protein 27)
- Mllt3 (myeloid/lymphoid or mixed-lineage leukemia; translocated to, 3)
- Hlcs (holocarboxylase synthetase (biotin- [propriony-Coenzyme A-carboxylase (ATP-hydrolysing)] ligase))
- Loxl4 (lysyl oxidase-like 4)
- Itga11 (integrin alpha 11)
- Snx30 (sorting nexin family member 30)
- Add3 (adducin 3)
- Hnrnpu (heterogeneous nuclear ribonucleoprotein U)
- Slc30a7 (solute carrier family 30 (zinc transporter), member 7)
- Fchsd2 (FCH and double SH3 domains 2)
- Slc38a9 (solute carrier family 38, member 9)
- Sinhcaf (SIN3-HDAC complex associated factor)
- Nxph1 (neurexophilin 1)
- Crebzf (CREB/ATF bZIP transcription factor)
- Megf9 (multiple EGF-like-domains 9)
- Ago2 (argonaute RISC catalytic subunit 2)
- Opn5 (opsin 5)
- Brwd3 (bromodomain and WD repeat domain containing 3)
- Mtarc1 (mitochondrial amidoxime reducing component 1)
- Fgf1 (fibroblast growth factor 1)
- Vmp1 (vacuole membrane protein 1)
- Dnmt3a (DNA methyltransferase 3A)
- Plxna2 (plexin A2)
- Larp4 (La ribonucleoprotein 4)
- Vapb (vesicle-associated membrane protein, associated protein B and C)
- Dtnb (dystrobrevin, beta)
- Klhl38 (kelch-like 38)
- Smndc1 (survival motor neuron domain containing 1)
- Ttyh3 (tweety family member 3)
- Svop (SV2 related protein)
- Bcorl1 (BCL6 co-repressor-like 1)
- Fmn1 (formin 1)
- Bace1 (beta-site APP cleaving enzyme 1)
- Tmem150b (transmembrane protein 150B)
- Naa30 (N(alpha)-acetyltransferase 30, NatC catalytic subunit)
- Tshr (thyroid stimulating hormone receptor)
- Ace3 (angiotensin I converting enzyme 3)
- Strn3 (striatin, calmodulin binding protein 3)
- Nipsnap1 (nipsnap homolog 1)
- Reep3 (receptor accessory protein 3)
- Slc25a44 (solute carrier family 25, member 44)
- Akap13 (A kinase anchor protein 13)
- Col5a2 (collagen, type V, alpha 2)
- Xdh (xanthine dehydrogenase)
- Kcna2 (potassium voltage-gated channel, shaker-related subfamily, member 2)
- Zfp275 (zinc finger protein 275)
- Csnk1g3 (casein kinase 1, gamma 3)
- Calm1 (calmodulin 1)
- Rab7 (RAB7, member RAS oncogene family)
- Bsn (bassoon)
- Zfp91 (zinc finger protein 91)
- Cnnm3 (cyclin M3)
- Jmy (junction-mediating and regulatory protein)
- Sec62 (SEC62 homolog, preprotein translocation)
- Pcx (pyruvate carboxylase)
- Dynll2 (dynein light chain LC8-type 2)
- Sobp (sine oculis binding protein)
- Vipr1 (vasoactive intestinal peptide receptor 1)
- Plagl2 (pleiomorphic adenoma gene-like 2)
- Macir (macrophage immunometabolism regulator)
- Rasal2 (RAS protein activator like 2)
- Hddc3 (HD domain containing 3)
- Pdzrn3 (PDZ domain containing RING finger 3)
- Kcnj12 (potassium inwardly-rectifying channel, subfamily J, member 12)
- Ube2a (ubiquitin-conjugating enzyme E2A)
- Nr1i3 (nuclear receptor subfamily 1, group I, member 3)
- Mios (meiosis regulator for oocyte development)
- Morc4 (microrchidia 4)
- Igf2r (insulin-like growth factor 2 receptor)
- Scaf8 (SR-related CTD-associated factor 8)
- Egln1 (egl-9 family hypoxia-inducible factor 1)
- Uqcc1 (ubiquinol-cytochrome c reductase complex assembly factor 1)
- Smarcd2 (SWI/SNF related BAF chromatin remodeling complex subunit D2)
- Gm28635
- Mex3c (mex3 RNA binding family member C)
- Tram2 (translocating chain-associating membrane protein 2)
- Nfe2 (nuclear factor, erythroid derived 2)
- Ark2c (arkadia (RNF111) C-terminal like ring finger ubiquitin ligase 2C)
- Zfp345 (zinc finger protein 345)
- Hdac7 (histone deacetylase 7)
- Ctnnd1 (catenin delta 1)
- Dock2 (dedicator of cyto-kinesis 2)
- Mapk4 (mitogen-activated protein kinase 4)
- Ddx25 (DEAD box helicase 25)
- Guf1 (GUF1 homolog, GTPase)
- Psd3 (pleckstrin and Sec7 domain containing 3)
- Kcnh8 (potassium voltage-gated channel, subfamily H (eag-related), member 8)
- Bag3 (BCL2-associated athanogene 3)
- Gxylt2 (glucoside xylosyltransferase 2)
- Lingo2 (leucine rich repeat and Ig domain containing 2)
- Dcakd (dephospho-CoA kinase domain containing)
- Oit3 (oncoprotein induced transcript 3)
- 3110018I06Rik (RIKEN cDNA 3110018I06 gene)
- Cacna1a (calcium channel, voltage-dependent, P/Q type, alpha 1A subunit)
- Dyrk1b (dual-specificity tyrosine phosphorylation regulated kinase 1b)
- Gxylt1 (glucoside xylosyltransferase 1)
- Ago3 (argonaute RISC catalytic subunit 3)
- Ensa (endosulfine alpha)
- Gga2 (golgi associated, gamma adaptin ear containing, ARF binding protein 2)
- Atp8a2 (ATPase, aminophospholipid transporter-like, class I, type 8A, member 2)
- Larp1b (La ribonucleoprotein 1B)
- Trappc8 (trafficking protein particle complex 8)
- Trim17 (tripartite motif-containing 17)
- Gabarapl1 (GABA type A receptor associated protein like 1)
- 1700102P08Rik (RIKEN cDNA 1700102P08 gene)
- Ccdc116 (coiled-coil domain containing 116)
- Rfx3 (regulatory factor X, 3 (influences HLA class II expression))
- Marchf3 (membrane associated ring-CH-type finger 3)
- Coro2b (coronin, actin binding protein, 2B)
- Atp6v1a (ATPase, H+ transporting, lysosomal V1 subunit A)
- Map1b (microtubule-associated protein 1B)
- Nectin3 (nectin cell adhesion molecule 3)
- Elmod1 (ELMO/CED-12 domain containing 1)
- Prdx6b (peroxiredoxin 6B)
- Lasp1 (LIM and SH3 protein 1)
- Creb5 (cAMP responsive element binding protein 5)
- Tmem230 (transmembrane protein 230)
- Svep1 (sushi, von Willebrand factor type A, EGF and pentraxin domain containing 1)
- Kpna1 (karyopherin subunit alpha 1)
- Slc1a1 (solute carrier family 1 (neuronal/epithelial high affinity glutamate transporter, system Xag), member 1)
- Adcy9 (adenylate cyclase 9)
- Syt3 (synaptotagmin III)
- Rab2b (RAB2B, member RAS oncogene family)
- Esrrg (estrogen-related receptor gamma)
- Exoc6b (exocyst complex component 6B)
- Oprl1 (opioid receptor-like 1)
- Fam13a (family with sequence similarity 13, member A)
- Dele1 (DAP3 binding cell death enhancer 1)
- Fndc3b (fibronectin type III domain containing 3B)

Predicted targets whose best site is 8mer (208):
A1cf, Abl1, Abl2, Aff1, Agpat1, Ahcyl1, Akap6, Amer2, Ammecr1, Ank2, Ankrd46, Ap1s3, Apip, Arhgap26, Armc1, Asap3, Asb4, Asxl2, Atf7, Atp10a, Bcl2l13, Bnipl, Brd2, Cd53, Cdk15,
Cimap1c, Cit, Clec1a, Clec7a, Clic5, Cntd1, Col25a1, Cox17, Creld1, Cryz, Ctdspl2, Dcaf6, Ddr2, Dennd1b, Dennd4c, Dip2b, Ece2, Enox2, Ephb2, Erbb3, Erbb4, Etv6, Evx2, Fam131b, Fam168a,
Fgf7, Fgf9, Fhl5, Filip1l, Fxyd3, Fyb1, Gabrb3, Gcnt1, Gid8, Gigyf2, Gli3, Gm17590, Gm4952, Gns, Golga4, Grhl2, Habp2, Hipk2, Hk2, Htr2c, Hypk, Igfbp5, Ino80d, Itga6, Itgb8,
Itm2b, Kcnc1, Kcnd1, Klc2, Kprp, Kras, Lancl3, Larp1, Limk1, Lmo4, Lpar2, Lrrc30, Ltbp2, Mab21l1, Maf, Map3k5, Map3k7, Mapk7, Mapkapk3, Mcf2, Mcm2, Mfn2, Milr1, Mix23, Mogs,
Mpdz, Msi2, Msl1, Mtmr9, Muc20, Mybl2, Myo6, Myorg, Naa25, Necap1, Neurl1a, Nexmif, Npr3, Nrg2, Nt5c1a, Nuak2, Nup155, Otud4, Pcdhb22, Pcsk1, Pdk3, Phactr4, Phf11a, Phf11d, Phf6,
Phldb1, Phtf2, Plekhm3, Ppl, Ppm1e, Ppp3r2, Prkce, Prpf19, Psme4, Ptbp3, Ptch2, Ptdss1, Ptpn13, Ptprd, Qki, Ralbp1, Rarg, Rasgef1b, Rassf6, Rbm24, Rer1, Rgs3, Rmnd5a, Rnf146, Sack1g,
Sema5a, Serf2, Serpina1f, Sgcd, Sh3pxd2a, Shq1, Sidt1, Six4, Slc10a4, Slc16a2, Slc35a4, Slc38a2, Slc39a14, Slc4a8, Slc68a1, Snx27, Sphkap, Srsf11, Ssh2, St8sia4, Strbp, Strip2, Sv2c, Syngr3, Syt10,
Tanc2, Taok2, Tardbp, Tcf20, Thumpd3, Tmeff2, Tmem121, Tmem41b, Tnfsf8, Tomt, Tpm3-rs7, Trem1, Trpv5, Tsc22d3, Tsku, Ttpa, Ube2e3, Unc5a, Unc5c, Usp45, Usp54, Vash1, Xpo7, Zbtb20, Zbtb44,
Zfp148, Zfp236, Zfp282, Zfp607a, Zfp618, Zfp64, Zfp78, Zfp82

microRNA family: miR-143-3p
